exonuclease activity
Homo sapiens, Gene Ontology annotations

Catalysis of the hydrolysis of ester linkages within nucleic acids by removing nucleotide residues from the 3' or 5' end.

Identifier: GO:0004527
Parent terms: is a nuclease activity; is a hydrolase activity, acting on ester bonds
Child terms with annotated genes: phosphodiesterase I activity (5); DNA exonuclease activity (29); RNA exonuclease activity (44); 3'-5' exonuclease activity (59); 5'-3' exonuclease activity (17)
Aspect: molecular function
Evidence codes: IBA biological aspect of ancestor; IDA direct assay; IEA electronic annotation; IMP mutant phenotype; NAS non-traceable author statement; TAS traceable author statement

Genes annotated directly (9):
- ENPP1 (ectonucleotide pyrophosphatase/phosphodiesterase 1): enables, IDA PMID:22285541
- EXO1 (exonuclease 1): enables, TAS PMID:9788596
- XRN1 (5'-3' exoribonuclease 1): enables, IEA
- XRN2 (5'-3' exoribonuclease 2): enables, IEA
- PDE12 (phosphodiesterase 12): enables, IDA PMID:22285541
- WRN (WRN RecQ like helicase): enables, IDA PMID:12944467; IMP (occurs in chromosome, telomeric region; part of telomeric D-loop disassembly) PMID:15200954
- AEN (apoptosis enhancing nuclease): enables, IDA PMID:16171785; IEA; IBA
- FEN1 (flap structure-specific endonuclease 1): enables, TAS PMID:9778254
- ISG20 (interferon stimulated exonuclease gene 20): enables, IMP PMID:21036379; IEA; IBA

Genes annotated directly: enables, IEA; IBA (5):
- ISG20L2 (interferon stimulated exonuclease gene 20 like 2)
- REXO1 (RNA exonuclease 1 homolog)
- REXO1L1P (REXO1 like 1, pseudogene)
- REXO4 (RNA exonuclease 4)
- REXO5 (RNA exonuclease 5)

Complexes and other annotated entities (1):
- SET complex: enables, NAS PMID:16818237

Further genes annotated to more specific terms (69):
TREX1, EXOSC5, DCLRE1C, TRIR, DCP2, PAN2, EXOSC7, MRE11, EXO5, EXOSC4, PNPT1, CNOT1, HELZ2, DCPS, PLD4, EXOSC2, CNOT6, PLD3, DXO, TREX2, APLF, DCLRE1A, PAN3, RAD50, APEX1,
EXOSC3, EXOSC9, CNOT7, DIS3, ERI2, NME7, POLRMT, EXOSC10, RAD9A, DCLRE1B, SUPV3L1, FAN1, ENPP3, TATDN3, POLG, MGME1, DIS3L, POLD1, NME5, APEX2, CPSF3, PNLDC1, MYG1, EXD2, EXD3,
CNOT2, USB1, ZC3H12A, EXOG, NOCT, NME8, REXO2, TATDN1, ERI1, MEIOB, CNOT6L, DIS3L2, TOE1, NME1, ENPP2, POLE, CNOT8, PARN, ERI3
